# juvenile or adult CACH syndrome

Organism: Homo sapiens
Source: GenCC gene-disease validity submissions

Genes (5):
- EIF2B2 (eukaryotic translation initiation factor 2B subunit beta): supportive (autosomal recessive, Orphanet) PMID:20301435
- EIF2B5 (eukaryotic translation initiation factor 2B subunit epsilon): supportive (autosomal recessive, Orphanet) PMID:20301435
- EIF2B1 (eukaryotic translation initiation factor 2B subunit alpha): supportive (autosomal recessive, Orphanet) PMID:20301435
- EIF2B3 (eukaryotic translation initiation factor 2B subunit gamma): supportive (autosomal recessive, Orphanet) PMID:20301435
- EIF2B4 (eukaryotic translation initiation factor 2B subunit delta): supportive (autosomal recessive, Orphanet) PMID:20301435

Identifier: MONDO:0015521
